Organism: Gallus gallus
Source: Gene Ontology annotations
Aspect: biological process
Evidence codes: ISS sequence or structural similarity

Genes annotated directly (1):
- RELN (reelin): involved in, ISS

Further genes annotated to more specific terms (2):
- ROBO1 (roundabout guidance receptor 1)
- SLIT2 (slit guidance ligand 2)

GO term: cerebral cortex tangential migration
The migration of cells in the cerebral cortex in which cells move orthogonally to the direction of radial migration and do not use radial glial cell processes as substrates for migration.
Identifier: GO:0021800
Parent terms: is a cerebral cortex cell migration
Child terms with annotated genes: substrate-dependent cerebral cortex tangential migration (2)
